GO Molecular Function Annotations 2025
Organism: Homo sapiens
Source: Harmonizome
curated annotations of genes with molecular functions

lead ion binding: PLSCR1, PLSCR3
  Interacting selectively and non-covalently with lead (Pb) ions. (Gene Ontology, GO_0032791)
oxo-acid-lyase activity: CLYBL, HMGCL, HMGCLL1, HOGA1, NPL
  Catalysis of the cleavage of a C-C bond by other means than by hydrolysis or oxidation, of a 3-hydroxy acid. (Gene Ontology, GO_0016833)
sphingomyelin phosphodiesterase D activity: SMPD4
  Catalysis of the reaction: H(2)O + sphingomyelin = ceramide 1-phosphate + choline + H(+). (Gene Ontology, GO_0050290)
N-acylmannosamine kinase activity: GNE
  Catalysis of the reaction: ATP + N-acyl-D-mannosamine = ADP + N-acyl-D-mannosamine 6-phosphate. (Gene Ontology, GO_0009384)
urocanate hydratase activity: UROC1
  Catalysis of the reaction: 4-imidazolone-5-propanoate + H(+) = trans-urocanate + H(2)O. (Gene Ontology, GO_0016153)
neurotrophin TRKB receptor binding: EFNA5
  Interacting selectively and non-covalently with the neurotrophin TRKB receptor. (Gene Ontology, GO_0005169)
glycine hydroxymethyltransferase activity: SHMT1, SHMT2
  Catalysis of the reaction: 5,10-methylenetetrahydrofolate + glycine + H2O = tetrahydrofolate + L-serine. (Gene Ontology, GO_0004372)
GDP-mannose 4,6-dehydratase activity: GMDS
  Catalysis of the reaction: GDP-alpha-D-mannose = GDP-4-dehydro-6-deoxy-alpha-D-mannose + H(2)O. (Gene Ontology, GO_0008446)
alanine-glyoxylate transaminase activity: AGXT, AGXT2, MGAT4A
  Catalysis of the reaction: L-alanine + glyoxylate = pyruvate + glycine. (Gene Ontology, GO_0008453)
sulfite oxidase activity: SUOX
  Catalysis of the reaction: H(2)O + O(2) + sulfite = H(2)O(2) + H(+) + sulfate. (Gene Ontology, GO_0008482)
peptide-methionine (R)-S-oxide reductase activity: MSRB1, MSRB2, MSRB3
  Catalysis of the reaction: peptide-L-methionine + H(2)O + thioredoxin disulfide = peptide-L-methionine (R)-S-oxide + thioredoxin. Can act on oxidized methionine in peptide linkage with specificity for the R enantiomer. Thioredoxin disulfide is the oxidized form of thioredoxin. (Gene Ontology, GO_0033743)
protein-N-terminal-glutamate acetyltransferase activity: NAA10, NAA11
L-DOPA receptor activity: GPR143
  Combining with L-DOPA to initiate a change in cell activity. L-DOPA is the modified amino acid (2S)-2-amino-3-(3,4-dihydroxyphenyl) propanoic acid, and is the precursor to dopamine, norepinephrine (noradrenaline) and epinephrine. (Gene Ontology, GO_0035643)
hydroxymethylglutaryl-CoA reductase (NADPH) activity: HMGCR
  Catalysis of the reaction: (R)-mevalonate + CoA + 2 NADP(+) = (S)-3-hydroxy-3-methylglutaryl-CoA + 2 H(+) + 2 NADPH. (Gene Ontology, GO_0004420)
oxysterol 7-alpha-hydroxylase activity: CYP39A1, CYP7B1
  Catalysis of the reaction: an oxysterol + NADPH + O2 = 7-alpha-hydroxylated oxysterol + NADP+ + H2O. (Gene Ontology, GO_0008396)
urotensin II receptor activity: GPR84, UTS2R
  Combining with urotensin II to initiate a change in cell activity. (Gene Ontology, GO_0001604)
bile acid nuclear receptor activity: NR1H4, VDR
3-oxoacyl-[acyl-carrier-protein] synthase activity: OXSM
  Catalysis of the reaction: acyl-[acyl-carrier protein] + malonyl-[acyl-carrier protein] = 3-oxoacyl-[acyl-carrier protein] + CO2 + [acyl-carrier protein]. (Gene Ontology, GO_0004315)
Hsp27 protein binding: GMEB1
phenylpyruvate tautomerase activity: DDTL, S100A9
  Catalysis of the reaction: keto-phenylpyruvate = enol-phenylpyruvate. (Gene Ontology, GO_0050178)
muramyl dipeptide kinase activity: NAGK
phospholipase D activity: GPLD1, PLD2, PLD3, PLD4, PRKCSH, SACK1B
  Catalysis of the reaction: a phosphatidylcholine + H2O = choline + a phosphatidate. (Gene Ontology, GO_0004630)
adenine binding: APRT
  Interacting selectively and non-covalently with adenine, a purine base. (Gene Ontology, GO_0002055)
nucleoside phosphotransferase activity: NT5C2
  Catalysis of the reaction: a nucleotide + a 2'-deoxynucleoside = a nucleoside + a 2'-deoxynucleoside 5'-monophosphate. (Gene Ontology, GO_0050146)
pH-gated chloride channel activity: AQP6, PACC1
protein C-terminal carboxyl O-methyltransferase activity: ICMT, LCMT1
  Catalysis of the transfer of a methyl group to the oxygen atom of a carboxyl group at the C-terminal of a protein. (Gene Ontology, GO_0003880)
succinate-CoA ligase (ADP-forming) activity: SUCLA2, SUCLG1, SUCLG2
  Catalysis of the reaction: ATP + succinate + CoA = ADP + succinyl-CoA + phosphate. (Gene Ontology, GO_0004775)
calcitonin binding: CALCR
  Interacting selectively and non-covalently with calcitonin, a peptide hormone responsible for reducing serum calcium levels by inhibiting osteoclastic bone reabsorption and promoting renal calcium excretion. It is synthesized and released by the C cells of the thyroid. (Gene Ontology, GO_0032841)
cyclic-di-GMP binding: STING1
  Interacting selectively and non-covalently with cyclic-di-GMP, cyclic dimeric guanosine monophosphate. (Gene Ontology, GO_0035438)
choline binding: CSRP1
  Interacting selectively and non-covalently with choline, the amine 2-hydroxy-N,N,N-trimethylethanaminium. (Gene Ontology, GO_0033265)
